Organism: Rattus norvegicus
Source: Gene Ontology annotations
Aspect: biological process
Evidence codes: IEA electronic annotation; ISO sequence orthology

Genes annotated directly (2):
- Haus8l2 (HAUS augmin-like complex, subunit 8 like 2): involved in, IEA
- Pik3c3 (phosphatidylinositol 3-kinase, catalytic subunit type 3): involved in, IEA

Genes annotated directly: involved in, ISO (4):
Tbc1d20, Stom, Vapb, Vapa

Genes annotated directly: involved in, IEA; ISO (4):
- Zfyve1 (zinc finger FYVE-type containing 1)
- Hspa8 (heat shock protein family A (Hsp70) member 8)
- Ppib (peptidylprolyl isomerase B)
- Ythdc2 (YTH N6-methyladenosine RNA binding protein C2)

GO term: host-mediated activation of viral genome replication
A process in which a host organism initiates, promotes, or enhances the normal execution of viral genome replication.
Identifier: GO:0044829
Synonyms: positive regulation by host of viral genome replication
Parent terms: is a host-mediated activation of viral process; is a host-mediated perturbation of viral genome replication
